Organism: Canis lupus familiaris
Source: Gene Ontology annotations
Aspect: cellular component
Evidence codes: IBA biological aspect of ancestor; IEA electronic annotation; ISS sequence or structural similarity

Genes annotated directly (3):
- DAXX (death domain associated protein): located in, IEA | part of, IEA
- CENPV (centromere protein V): is active in, IEA | located in, IEA
- BIRC5 (baculoviral IAP repeat containing 5): located in, ISS; IEA

Genes annotated directly: located in, IEA (55):
- SGO1 (shugoshin 1)
- PKHD1 (PKHD1 ciliary IPT domain containing fibrocystin/polyductin)
- ZW10 (zw10 kinetochore protein)
- LOC102154136 (protein MIS12 homolog)
- CENPQ (centromere protein Q)
- UVRAG (UV radiation resistance associated)
- KIF2C (kinesin family member 2C)
- SUV39H1 (SUV39H1 histone lysine methyltransferase)
- MIS18BP1 (MIS18 binding protein 1)
- FMR1 (Fragile X messenger ribonucleoprotein 1)
- LUZP1 (leucine zipper protein 1)
- PPP2CA (protein phosphatase 2 catalytic subunit alpha)
- DNMT3A (DNA methyltransferase 3 alpha)
- AURKC (aurora kinase C)
- STAG3 (STAG3 cohesin complex component)
- CENPI (centromere protein I)
- LOC102156180 (cohesin subunit SA-2-like)
- RCC2 (regulator of chromosome condensation 2)
- NCAPD3 (non-SMC condensin II complex subunit D3)
- STAG1 (STAG1 cohesin complex component)
- WAPL (WAPL cohesin release factor)
- RAD21 (RAD21 cohesin complex component)
- FBXO47 (F-box protein 47)
- CENPL (centromere protein L)
- INCENP (inner centromere protein)
- CDK11 (cyclin dependent kinase 11)
- CENPO (centromere protein O)
- FLYWCH1 (FLYWCH-type zinc finger 1)
- CENPP (centromere protein P)
- CBX1 (chromobox 1)
- KAT7 (lysine acetyltransferase 7)
- PLK1 (polo like kinase 1)
- C9H9orf78 (chromosome 9 C9orf78 homolog)
- SPC25 (SPC25 component of NDC80 kinetochore complex)
- CENPK (centromere protein K)
- MIS12 (MIS12 kinetochore complex component)
- NOAZFP (nucleolar atypical zinc finger)
- CENPE (centromere protein E)
- DSCC1 (DNA replication and sister chromatid cohesion 1)
- SUV39H2 (SUV39H2 histone lysine methyltransferase)
- SMC3 (structural maintenance of chromosomes 3)
- STAG2 (STAG2 cohesin complex component)
- NSMCE1 (NSE1 homolog, SMC5-SMC6 complex component)
- DAPK3 (death associated protein kinase 3)
- CENPB (centromere protein B)
- SGO2 (shugoshin 2)
- A0A8I3PPJ5
- CENPU (centromere protein U)
- CTCF (CCCTC-binding factor)
- PPP2CB (protein phosphatase 2 catalytic subunit beta)
- CENPN (centromere protein N)
- HELLS (helicase, lymphoid specific)
- CENPA (centromere protein A)
- CENPT (centromere protein T)
- SMC1B (structural maintenance of chromosomes 1B)

Genes annotated directly: is active in, IBA | located in, IEA (5):
CDCA8, CENPF, HJURP, MIS18A, OIP5

Further genes annotated to more specific terms (112):
- SYCP2L (synaptonemal complex protein 2 like)
- FBXO28 (F-box protein 28)
- NUP98 (nucleoporin 98 and 96 precursor)
- CBX5 (chromobox 5)
- REC8 (REC8 meiotic recombination protein)
- CHRAC1 (chromatin accessibility complex subunit 1)
- SPDL1 (spindle apparatus coiled-coil protein 1)
- SS18L1 (SS18L1 subunit of BAF chromatin remodeling complex)
- DYNC1LI2 (dynein cytoplasmic 1 light intermediate chain 2)
- KNTC1 (kinetochore associated 1)
- LOC119864623 (chromobox protein homolog 3-like)
- SIN3A (SIN3 transcription regulator family member A)
- RASSF2 (Ras association domain family member 2)
- NUP133 (nucleoporin 133)
- APC (APC regulator of WNT signaling pathway)
- CHMP3 (charged multivesicular body protein 3)
- SKA2 (spindle and kinetochore associated complex subunit 2)
- KDM4A (lysine demethylase 4A)
- SPOUT1 (SPOUT domain containing methyltransferase 1)
- BUB1 (BUB1 mitotic checkpoint serine/threonine kinase)
- NCAPD2 (non-SMC condensin I complex subunit D2)
- CHMP7 (charged multivesicular body protein 7)
- BAZ1B (bromodomain adjacent to zinc finger domain 1B)
- AURKA (aurora kinase A)
- NUP85 (nucleoporin 85)
- KNL1 (kinetochore scaffold 1)
- PLK2 (polo like kinase 2)
- PLK5 (polo like kinase 5 (inactive))
- DYNC1I1 (dynein cytoplasmic 1 intermediate chain 1)
- CENPX (centromere protein X)
- SUGT1 (SGT1 assembly cochaperone of MIS12 kinetochore complex)
- KMT5C (lysine methyltransferase 5C)
- BUB3 (BUB3 mitotic checkpoint protein)
- NUP107 (nucleoporin 107)
- LOC119867156 (aurora kinase B-like)
- KAT8 (lysine acetyltransferase 8)
- TRAPPC12 (trafficking protein particle complex subunit 12)
- TP53BP1 (tumor protein p53 binding protein 1)
- CHMP1A (charged multivesicular body protein 1A)
- CHMP4A (charged multivesicular body protein 4A)
- XPO1 (exportin 1)
- CENPS (centromere protein S)
- CEBPB (CCAAT enhancer binding protein beta)
- CHMP4C (charged multivesicular body protein 4C)
- SNAI1 (snail family transcriptional repressor 1)
- SKA1 (spindle and kinetochore associated complex subunit 1)
- ZNF207 (zinc finger protein 207)
- NEK2 (NIMA related kinase 2)
- SIRT6 (sirtuin 6)
- ZWINT (ZW10 interacting kinetochore protein)
- ZWILCH (zwilch kinetochore protein)
- DYNLT3 (dynein light chain Tctex-type 3)
- ATRX (ATRX chromatin remodeler)
- CDC20 (cell division cycle 20)
- CKAP5 (cytoskeleton associated protein 5)
- PHF2 (PHD finger protein 2)
- DYNLL1 (dynein light chain LC8-type 1)
- MACROH2A1 (macroH2A.1 histone)
- CLASP2 (cytoplasmic linker associated protein 2)
- ZNF618 (zinc finger protein 618)
- CENPH (centromere protein H)
- SPC24 (SPC24 component of NDC80 kinetochore complex)
- MEAF6 (MYST/Esa1 associated factor 6)
- CENPM (centromere protein M)
- A0A8I3PE27
- LOC100687713 (BUB3-interacting and GLEBS motif-containing protein ZNF207)
- TEX14 (testis expressed 14, intercellular bridge forming factor)
- DSN1 (DSN1 component of MIS12 kinetochore complex)
- BAZ1A (bromodomain adjacent to zinc finger domain 1A)
- NDC80 (NDC80 kinetochore complex component)
- CENPC (centromere protein C)
- ESCO2 (establishment of sister chromatid cohesion N-acetyltransferase 2)
- BUB1B (BUB1 mitotic checkpoint serine/threonine kinase B)
- TPR (translocated promoter region, nuclear basket protein)
- SMC1A (structural maintenance of chromosomes 1A)
- NDEL1 (nudE neurodevelopment protein 1 like 1)
- KIF18A (kinesin family member 18A)
- MAD1L1 (mitotic arrest deficient 1 like 1)
- SKA3 (spindle and kinetochore associated complex subunit 3)
- NDE1 (nudE neurodevelopment protein 1)
- A0A8I3P4P5
- LOC100684434 (aurora kinase A-like)
- ZNF512 (zinc finger protein 512)
- TTK (TTK protein kinase)
- CLASP1 (cytoplasmic linker associated protein 1)
- LOC100684931
- PSEN1 (presenilin 1)
- NUF2 (NUF2 component of NDC80 kinetochore complex)
- A0A8I3RTC5
- DCTN1 (dynactin subunit 1)
- CENPW (centromere protein W)
- MEIKIN (meiotic kinetochore factor)
- AFMID (arylformamidase)
- DNMT1 (DNA methyltransferase 1)
- AURKB (aurora kinase B)
- ZNF276 (zinc finger protein 276)
- GPATCH11 (G-patch domain containing 11)
- LOC119868017 (putative methyltransferase C9orf114)
- NSL1 (NSL1 component of MIS12 kinetochore complex)
- PLK3 (polo like kinase 3)
- SPAG5 (sperm associated antigen 5)
- SYCP2 (synaptonemal complex protein 2)
- A0A8I3P4A2
- LOC612779 (histone H3.3A-like)
- MTBP (MDM2 binding protein)
- CHMP2A (charged multivesicular body protein 2A)
- MAD2L1 (mitotic arrest deficient 2 like 1)
- CHMP2B (charged multivesicular body protein 2B)
- ANAPC16 (anaphase promoting complex subunit 16)
- DYNC1LI1 (dynein cytoplasmic 1 light intermediate chain 1)
- UHRF2 (ubiquitin like with PHD and ring finger domains 2)
- NUP37 (nucleoporin 37)

GO term: chromosome, centromeric region
The region of a chromosome that includes the centromeric DNA and associated proteins. In monocentric chromosomes, this region corresponds to a single area of the chromosome, whereas in holocentric chromosomes, it is evenly distributed along the chromosome.
Identifier: GO:0000775
Synonyms: centromere complex; chromosome, centric region
Parent terms: is a chromosomal region
Child terms with annotated genes: condensed chromosome, centromeric region (124); pericentric heterochromatin (23); chromosome, centromeric core domain (3)
